Organism: Bos taurus
Source: Gene Ontology annotations
Aspect: biological process
Evidence codes: ISS sequence or structural similarity

Genes annotated directly (1):
- UBE2S (ubiquitin conjugating enzyme E2 S): involved in, ISS

GO term: positive regulation of ubiquitin protein ligase activity
Any process that activates or increases the frequency, rate or extent of ubiquitin protein ligase activity.
Identifier: GO:1904668
Synonyms: positive regulation of protein ubiquitination activity; up regulation of protein ubiquitination activity; up regulation of ubiquitin ligase activity; up regulation of ubiquitin protein ligase activity; up-regulation of protein ubiquitination activity; up-regulation of ubiquitin ligase activity
Parent terms: is a positive regulation of ubiquitin-protein transferase activity; is a regulation of ubiquitin protein ligase activity
